Pathway: phospholipases
Species: Homo sapiens
Database: HumanCyc, ConsensusPathDB

Genes (41):
HHLA1, JMJD7-PLA2G4B, OC90, PLA2G10, PLA2G12A, PLA2G1B, PLA2G2A, PLA2G2D, PLA2G2E, PLA2G2F, PLA2G3, PLA2G4A, PLA2G4B, PLA2G4C, PLA2G4D, PLA2G4E, PLA2G4F, PLA2G5, PLA2G6, PLAAT3, PLB1, PLCB1, PLCB2, PLCB3, PLCB4,
PLCD1, PLCD3, PLCD4, PLCE1, PLCG1, PLCG2, PLCH1, PLCH2, PLCZ1, PLD1, PLD2, PLD3, PLD4, PLD6, PNPLA8, TMEM216
